coenzyme A diphosphatase activity
Escherichia coli K-12, Gene Ontology annotations

Catalysis of the reaction: an acyl-coenzyme A or its derivatives + H2O = adenosine 3',5'-bisphosphate + an acyl-4'-phosphopantetheine + 2 H+. This reaction can also use coenzyme A as a substrate.

Identifier: GO:0010945
Parent terms: is a pyrophosphatase activity
Aspect: molecular function
Evidence codes: IEA electronic annotation

Genes annotated directly (1):
- nudL (putative NUDIX hydrolase with low 3-phosphohydroxypyruvate phosphatase activity): enables, IEA
